LHX3 (LIM homeobox 3)
Homo sapiens, ChEA3 tissue library, endocrine glands

Content: genes co-expressed with the factor in samples of this tissue

Co-expressed genes (300):
FEN1P1, RP11-561O4.1, NOX3, MNX1, CYP2G2P, RP11-744H18.1, CTC-490E21.12, OR10H1, RP11-163O19.3, CROCCP5, RP11-492C2.1, GOLGA6B, RPL12P44, NPIPB9, ACTBP7, TBC1D3P6, LMX1A, TMEM252, SF3A3P2, BTBD18, KIF18BP1, USP17L8, CYP4F2, OR2A5, ENPP7P14,
HAUS1P2, CH17-128G5.1, RP11-681L4.2, ADAMTS7P3, RP11-358N4.3, ABCG8, TRIM49D1, IGHVIII-11-1, TMEM82, ALG1L7P, KRT18P8, ACTR3BP2, HNRNPA1P58, RP11-740N7.4, TRIM60P15, USP17L27, USP17L28, USP17L29, USP17L30, FAM166AP10, VN1R96P, ADAM21P1, RP11-101B14.1, AC023274.6, AC013403.13,
USP17L5, RP11-483E23.3, RP11-791G16.5, IGLVI-38, SDR42E1P2, RP11-1217F2.17, RP11-292I17.1, RP5-1136G13.1, HMGA1P7, PABPC1P5, OR5M4P, RP11-355B11.1, ACTL9, SDR42E1P1, RP11-747I9.1, RP11-182E14.1, USP17L23, RP11-170N16.1, CYP4F9P, MTND6P6, RP1-305G21.1, MRPS6P4, OR7E148P, OR4G2P, CTC-447K7.1,
OR5D18, SPMIP7, RP11-12L8.2, LCE5A, RP11-419M24.1, RP11-503I22.2, DEFB127, CTD-2195M18.2, RP13-75G22.1, RP11-636N17.1, RP11-140C5.3, IGLVV-58, OR52E1, RP11-313I2.10, CSTP2, MICC, POM121L2, CLEC4M, UNC93A, CTB-50L17.2, RP11-66N5.2, DNAI2, GPR101, THAP12P8, RP11-10F11.2,
SDR42E1P4, RP11-109L13.5, KCTD9P2, AF146191.8, RP11-629O4.1, FAM27E2, PPIL1P1, DGAT2L7P, OPALIN, PPP2R2DP1, RP11-1100L3.4, ACE3P, EIF4BP4, IGKV1OR2-2, RP11-34H11.3, RP11-116B19.2, MYRFL, NENFP2, AC000081.2, CACNG5, RP11-20B24.3, NECAP1P1, RP11-71B7.1, CST9, KATNBL1P2,
RP11-47A17.2, UNC93B4, PVALEF, RP11-588F10.1, RP11-536C10.11, BTBD6P1, HM190170.1, C4orf50, RGS9BP, EVX2, C3P1, ARSLP1, ATOH1, LL0XNC01-116E7.5, RP11-348A7.1, OR4C15, SPMAP1, LRRC37A12P, FAM166AP2, RP11-3J11.1, FAM90A21P, RP11-635O16.1, TUBB4BP5, IFNA16, FAM197Y9,
RP11-126O22.7, CTC-571O20.1, CTA-85E5.6, RP11-44F14.4, AL590762.7, XXBAC-B476C20.10, RP11-3K24.1, RP11-160C18.4, OR2T11, C8orf74, AC084121.17, DNM1P48, AC027124.2, IMPDH1P6, OR10G5P, TSEN15P1, RP11-25C15.1, RFKP2, MSMB, OR2A12, TRMT112P7, RP11-67H24.1, SNRPFP2, CTD-2267G17.2, CH507-154B10.3,
TMEM89, CEND1P1, PCMTD1P7, CH17-13I23.2, SPACA5B, RFPL3, GUCY2GP, RP11-391J13.1, BNIP5, MRPL2P1, TERT, PYHIN5P, DNAJA1P5, MRPL40P1, AC092421.1, RP11-54C4.2, CCT4P1, AK4P2, KIF2B, RP11-613H2.3, RPSAP62, RP11-1084J3.1, KRT17P2, CLUHP5, OR4K14,
SRIP1, TBC1D29P, IZUMO1R, RP11-368M16.10, TRBV6-1, AHCYP4, SH3GL1P1, OR10K1, POM121L10P, CYP4F34P, TRIM67, MRPS21P8, OR51F3P, CTC-360J11.7, RP11-96K14.1, PTBP1P, MTND5P3, RP11-126O22.6, ABCD1P3, CRISP1, VN1R76P, CTC-499B15.1, OR8K5, RP11-9E13.4, OR5B2,
OR8D4, RP11-378I6.2, PPP1R26P2, HSFX2, OR7E111P, TSPY2, AC105342.1, TSPY3, CTD-2022H16.1, RP11-1325J9.1, DUX4L46, SMARCE1P5, PUDPP1, AC136616.1, RP11-690C23.4, RP11-147B8.4, RP11-679I18.4, CFHR5, RP11-366M4.18, SPPL2C, TAS2R62P, C1GALT1P3, RP11-85L21.5, DUX4L34, SPATA31D2P,
PPP1R2P4, OR6M2P, PPP1R26P5, RP11-366M4.8, ZSWIM5P3, RP11-504E21.1, FAM166AP3, ELL2P3, OR7E15P, AC006466.5, SLC22A12, RP1-153P14.3, OR13C9, AC005014.5, AZGP1P2, LPCAT2BP, NCAN, ENO1P2, TSPY8, MROH3P, IFNA4, VAX1, NPIPB15, REXO1L4P, RP11-546B8.6,
FRG2LP, TP53TG3E, CTBP2P7, ASNSP6, NPIPB7, TRIM49D2, RP11-347H15.2, PDX1, RP11-379K17.5, OR1G1, RP11-266L9.3, RP11-331F4.1, MCCD1P2, OR52B3P, ZEB2P1, TSPY10, CTD-2126E3.5, MARK2P13, PADI6, CTD-3187F8.15, SNX33P1, CTD-2224J9.7, RP11-451O13.1, GAPDHP54, ESRRAP1
